GO Biological Process 2018
Organism: Saccharomyces cerevisiae
Source: YeastEnrichr
Each entry lists genes annotated to a Gene Ontology biological process.

## ion transport (GO:0006811)
Genes: CSC1, ALR2, ALR1, POR1, HOL1, PMP3, POR2

## STE7
Genes: PBS2, HRR25, VPS34, CCL1, STE11, SLN1, BUB1

## deadenylation-independent decapping of nuclear-transcribed mRNA (GO:0031087)
Genes: RAI1, DCP1, CDC36, NOT5, MOT2, EDC3, DCP2

## cysteine biosynthetic process (GO:0019344)
Genes: YHR112C, STR3, MCY1, CYS4, CYS3, MET17

## response to reactive oxygen species (GO:0000302)
Genes: YAP1, CTT1, GSH1, SKN7, AIF1, ZWF1, CTA1, CCP1

## aromatic amino acid family catabolic process to alcohol via Ehrlich pathway (GO:0000949)
Genes: PDC5, PDC6, PDC1, ARO10, THI3

## L-phenylalanine catabolic process (GO:0006559)
Genes: PDC5, PDC6, PDC1, ARO10, THI3

## tryptophan catabolic process (GO:0006569)
Genes: BNA5, PDC5, PDC6, BNA2, PDC1, ARO10, THI3

## glycolytic fermentation to ethanol (GO:0019655)
Genes: PDC5, ADH5, PDC1, ADH1, NDE1, NDE2

## spliceosomal complex disassembly (GO:0000390)
Genes: PRP22, NTR2, PRP43, DED1, SPP382, CWC23

## negative regulation of chromatin silencing involved in replicative cell aging (GO:0001308)
Genes: UTH1, SIR3, SIR4, PUF4, HDA1

## heterochromatin assembly (GO:0031507)
Genes: RTT106, SIR3, FUN30, HST4, NUP170

## regulation of kinase activity (GO:0043549)
Genes: VAC14, MAM1, VAC7, YPT1, GAL80, CDC31

## regulation of cellular respiration (GO:0043457)
Genes: HAP1, HAP3, HAP2, TAR1, HAP5, HAP4, SOD1

## manganese ion transport (GO:0006828)
Genes: HIP1, CCC1, SMF1, SMF2, GDT1, PHO84, PMR1

## cAMP-mediated signaling (GO:0019933)
Genes: PDE2, SGT1, SOK1, GPA2, RAS1, PDE1, YVH1

## removal of nonhomologous ends (GO:0000735)
Genes: SAW1, RAD10, SLX4, MSH3, MSH2, RAD1

## DNA amplification (GO:0006277)
Genes: RAD10, RAD52, POL32, RAD59, RAD1

## double-strand break repair via single-strand annealing (GO:0045002)
Genes: SAW1, RAD10, SLX4, RAD52, NEJ1, RAD59, RAD1

## actin cytoskeleton reorganization (GO:0031532)
Genes: RHO1, RVS161, TSC11, TPM1, RHO5

## positive regulation of gluconeogenesis (GO:0045722)
Genes: SNF1, RDS2, ERT1, SNF4, GSM1, CAT8, SIP4

## positive regulation of filamentous growth of a population of unicellular organisms in response to starvation (GO:1900436)
Genes: MIG1, MIG2, SNF1, ECM22, OPY2, UPC2

## receptor-mediated endocytosis (GO:0006898)
Genes: UBX3, SWA2, MYO5, CMD1, ARC35, CLC1, CHC1, YPP1

## nucleotide-excision repair, DNA incision (GO:0033683)
Genes: RAD10, SSL2, NTG2, RAD14, RAD2, RAD3, NTG1, RAD1

## purine nucleobase biosynthetic process (GO:0009113)
Genes: ADE5, SER1, MTD1, ADE8, MIS1, ADE3, PHO2

## fermentation (GO:0006113)
Genes: ATF2, ADH4, ACS1, ADH3, ATF1, CSF1

## cellular response to oleic acid (GO:0071400)
Genes: OAF3, RTG3, RTG1, CST6, ADR1

## inositol phosphate biosynthetic process (GO:0032958)
Genes: ARG82, KCS1, VIP1, PLC1, IPK1

## phosphatidylinositol phosphorylation (GO:0046854)
Genes: MSS4, ARG82, STT4, VPS34, LSB6, FAB1, PIK1

## regulation of glycolytic process by positive regulation of transcription from RNA polymerase II promoter (GO:0072363)
Genes: HOT1, EUC1, RAP1, GCR2, GCR1, MSN1

## transcription elongation from RNA polymerase I promoter (GO:0006362)
Genes: CTR9, RPA34, DST1, CDC73, PAF1, RPA49

## positive regulation of formin-nucleated actin cable assembly (GO:0090338)
Genes: GIC2, PFY1, BUD6, RHO4, RHO3

## lysine biosynthetic process via aminoadipic acid (GO:0019878)
Genes: LYS9, LYS2, LYS1, LYS20, LYS21, LYS5, LYS4

## tetrahydrofolate biosynthetic process (GO:0046654)
Genes: FSH1, FSH3, FSH2, FOL1, MIS1, ADE3, DFR1

## VPS30
Genes: DID4, VPS34, VPS33, YPT1, VPS35, NEO1, VPS38

## STE11
Genes: HSP30, TPS2, PHO23, TPS1, BUB1, GAL1

## isoprenoid biosynthetic process (GO:0008299)
Genes: BTS1, IDI1, RER2, ERG20, SRT1, HMG2, HMG1

## farnesyl diphosphate biosynthetic process (GO:0045337)
Genes: IDI1, ERG20, ERG12, ERG13, ERG8

## inositol lipid-mediated signaling (GO:0048017)
Genes: STT4, VPS34, GPA1, PIK1, IRS4, VPS15, SFK1, TAX4

## adenylate cyclase-modulating G-protein coupled receptor signaling pathway (GO:0007188)
Genes: RGS2, GPA2, GPA1, RAS1, IRA1, CYR1, IRA2

